mesalazine
Homo sapiens, Probes & Drugs

Targets (34):
- ALDH1A1 (aldehyde dehydrogenase 1 family member A1): biochemical pActivity 4.94
- ALOX15 (arachidonate 15-lipoxygenase): biochemical pActivity 4.65
- ALOX5 (arachidonate 5-lipoxygenase): inhibitor; drug target
- BRCA1 (BRCA1 DNA repair associated): biochemical pActivity 4.8
- CASP1 (caspase 1): biochemical pActivity 5.05
- CASP7 (caspase 7): biochemical pActivity 4.85
- CHUK (component of inhibitor of nuclear factor kappa B kinase complex): inhibitor
- CYP2C19 (cytochrome P450 family 2 subfamily C member 19): biochemical pActivity 5.3
- CYP2C9 (cytochrome P450 family 2 subfamily C member 9): biochemical pActivity 4.9
- CYP3A4 (cytochrome P450 family 3 subfamily A member 4): biochemical pActivity 5.1
- FBXO3 (F-box protein 3): biochemical pActivity 5.45
- FFP: biochemical pActivity 4.45
- GROL: biochemical pActivity 5.76
- GROS: biochemical pActivity 5.76
- HAO1 (hydroxyacid oxidase 1): biochemical pActivity 5.11
- HIF1A (hypoxia inducible factor 1 subunit alpha): biochemical pActivity 5.0
- HPGD (15-hydroxyprostaglandin dehydrogenase): biochemical pActivity 4.95
- HSD17B10 (hydroxysteroid 17-beta dehydrogenase 10): biochemical pActivity 4.8
- HSPD1 (heat shock protein family D (Hsp60) member 1): biochemical pActivity 4.92
- HSPE1 (heat shock protein family E (Hsp10) member 1): biochemical pActivity 4.92
- IKBKB (inhibitor of nuclear factor kappa B kinase subunit beta): inhibitor
- KDM4E (lysine demethylase 4E): biochemical pActivity 5.4
- KDR (kinase insert domain receptor): biochemical pActivity 4.79
- KMT2A (lysine methyltransferase 2A): biochemical pActivity 4.9
- MEN1 (menin 1): biochemical pActivity 4.9
- NOS2 (nitric oxide synthase 2): inhibitor
- PPARG (peroxisome proliferator activated receptor gamma): agonist; drug target
- PTGS1 (prostaglandin-endoperoxide synthase 1): inhibitor; biochemical pActivity 5.11
- PTGS2 (prostaglandin-endoperoxide synthase 2): inhibitor; biochemical pActivity 5.12
- RECQL (RecQ like helicase): biochemical pActivity 5.28
- TDP1 (tyrosyl-DNA phosphodiesterase 1): biochemical pActivity 5.6
- THRB (thyroid hormone receptor beta): biochemical pActivity 4.85
- TNF (tumor necrosis factor): biochemical pActivity 4.7
- TST (thiosulfate sulfurtransferase): biochemical pActivity 6.55
